West Nile virus strain NY-99: curated Gene Ontology annotations
Source: UniProt-GOA
Evidence codes: EXP inferred from experiment; IDA direct assay; IMP mutant phenotype; IPI physical interaction; ISS sequence or structural similarity

extracellular region (cellular component, GO:0005576)
- GP1 (Genome polyprotein): located in, EXP PMID:24928049; located in, ISS

host cell cytoplasm (cellular component, GO:0030430)
- GP1: located in, ISS

host cell endoplasmic reticulum membrane (cellular component, GO:0044167)
- GP1: located in, EXP PMID:24465392; located in, ISS

host cell nucleus (cellular component, GO:0042025)
- GP1: located in, EXP PMID:22925334; located in, ISS

virion membrane (cellular component, GO:0055036)
- GP1: located in, ISS

positive stranded viral RNA replication (biological process, GO:0039690)
- GP1: involved in, IDA PMID:24245822

symbiont-mediated suppression of host JAK-STAT cascade via inhibition of STAT1 activity (biological process, GO:0039563)
- GP1: involved in, IDA PMID:20106931

symbiont-mediated suppression of host complement activation (biological process, GO:0042784)
- GP1: involved in, IDA PMID:17132743

symbiont-mediated suppression of host innate immune response (biological process, GO:0052170)
- GP1: involved in, IDA PMID:24928049; involved in, IMP PMID:24889229

symbiont-mediated suppression of host type I interferon-mediated signaling pathway (biological process, GO:0039502)
- GP1: involved in, IDA PMID:15956546; involved in, IDA PMID:20106931

ATP hydrolysis activity (molecular function, GO:0016887)
- GP1: enables, EXP PMID:19474250

mRNA 5'-cap (guanine-N7-)-methyltransferase activity (molecular function, GO:0004482)
- GP1: enables, IDA PMID:19850911; enables, IDA PMID:20685660; enables, IMP PMID:17267492

methyltransferase cap1 activity (molecular function, GO:0004483)
- GP1: enables, IDA PMID:19850911; enables, EXP PMID:20685660; enables, IDA PMID:20685660

protein binding (molecular function, GO:0005515)
- GP1: enables, IPI with UniProtKB:O75970 PMID:36115835; enables, IPI with UniProtKB:O95049 PMID:36115835; enables, IPI with UniProtKB:P78352 PMID:36115835
